# regulation of serotonin secretion (GO:0014062)

Organism: Mus musculus
Source: miEAA, GO Annotations indirect mature

microRNAs (1):
- mmu-miR-1912-3p
